# PD228960

Organism: Homo sapiens
Source: Probes & Drugs

Targets (6):
- LMNA (lamin A/C): biochemical pActivity 5.6
- RXFP1 (relaxin family peptide receptor 1): biochemical pActivity 4.45
- TP53 (tumor protein p53): biochemical pActivity 5.4
- TDP1 (tyrosyl-DNA phosphodiesterase 1): biochemical pActivity 4.1
- MAPT (microtubule associated protein tau): biochemical pActivity 4.7
- POLB (DNA polymerase beta): biochemical pActivity 5.2
